Organism: Homo sapiens
Source: KEA3, PTMsigDB library
Content: substrates from PTMsigDB

Substrates (211):
NHERF1, PRKD3, SLC6A3, ILK, NR1I3, NCF4, SUN1, CD226, NPHS1, RAB37, BCL11B, GRK7, F3, INSR, RALB, TAGLN, TNNT2, LCK, GSTA4, KCNE3, NLGN4X, PPP1R16B, EWSR1, MYL9, TAGLN2,
GPSM2, PPP1R14A, ANXA1, FSCN1, H3C1, ATF2, PFKFB3, CTNND1, GRIK2, SPN, ERBB2, APPL1, PPP1R14B, KCNJ4, EZR, CYP3A4, NOXA1, IQGAP1, GMFB, RIGI, TNNI3, CHAT, EGLN2, EP300, AHR,
SLC6A4, KCNA5, PA2G4, PLEK, FRAT1, NR1H4, L1CAM, NOXO1, PTPN11, GRIA1, NOS3, TTN, NR1I2, TRPV6, MARCKS, PLCB3, PLCG1, FMNL2, KCNAB2, TFRC, F11R, AFAP1, MYH9, TRPC3, NR2F6,
ATP5F1C, CYTH2, ACO1, DOCK8, PLD2, RALBP1, CORO1B, ADD2, PRKG1, THOC5, ITGB1, RAF1, IGFBP1, VIM, GPR15, KIT, NF1, PLAU, IL2RA, NCOR1, CYBA, CD36, CFL1, KRT20, TUBA1C,
TRPM4, MAPT, CASR, KCNH2, IKBKB, KCNC4, PDE3A, PTPN6, KCNJ1, PPARA, CFLAR, SHOC2, ARHGDIB, SH2B1, TACSTD2, ITGB2, H2BC3, PRKAA1, EIF2S3, TRPV1, HEXIM1, TP73, TOP1, TGFBR1, VTN,
APLP2, AR, RELA, GSK3A, GNAZ, BCL2, KIR3DL1, DNM1, CD4, JPH2, NMNAT1, KCNMA1, BDKRB2, GRK2, ABCB1, CD5, RGS7, MMP2, DDI2, KLHL3, BNC1, FBXW7, CLDN7, PTPN12, LRP1,
TXN, RET, CTPS1, C5AR1, AQP1, BEST1, CD44, ADAP1, SRF, PRKD2, RRAD, MBD4, GSK3B, GSTP1, CDKN2A, ARHGAP35, CDKN1A, BLVRA, EIF6, SLC18A2, NOX5, AKT1, TP53, RPS6KB2, MET,
FXYD1, TBXA2R, EGFR, KCNJ13, VDR, PTGIR, RASSF1, PRKCE, PTPN1, TRPV5, ANXA2, CFTR, ITGB4, HRH1, DLG1, ELAVL1, PPP2R5A, AQP4, VASP, SNAP25, EIF4G1, KRAS, RORA, CLDN4, ADAM17,
PRKD1, NCF1, PPP1R1A, ROBO3, NKX3-1, PEBP1, CD3G, ARHGDIA, ADD1, HABP4, DTNB

Kinase: PRKCA (protein kinase C alpha)
